GO term: alveolar primary septum development
Species: Mus musculus
Database: Gene Ontology annotations
Description: The progression of a primary alveolar septum over time, from its formation to the mature structure. A primary alveolar septum is a specialized epithelium that surrounds the saccule as it forms.
Identifier: GO:0061143
Parent terms: is a lung epithelium development; part of lung saccule development
Aspect: biological process
Evidence codes: ISO sequence orthology

Genes annotated directly (1):
- Stra6 (stimulated by retinoic acid gene 6): involved in, ISO
